Organism: Homo sapiens
Source: ChEA3 tissue library, brain
Content: genes co-expressed with the factor in samples of this tissue

Co-expressed genes (300):
OR4A46P, TAS2R1, GPR39, HSPD1P10, PJA1, RP11-508N22.9, TCAP, RP11-20P5.2, RP11-434C1.4, ZBTB45P1, OR3A3, CTD-2547E10.6, FAM25A, RP11-588H23.5, UGT2A3, LGALS9DP, RP11-351O2.2, AF011889.5, RP11-192I24.1, RP11-506K19.1, RP11-215A19.2, RP11-885B4.2, RP5-944M2.4, C3orf85, RP11-403I13.4,
OOSP1, DUXAP8, SAA2-SAA4, RP11-403I13.9, UGT2B17, RPSAP35, RP11-382B18.5, NLRP3P1, KRTAP5-2, IGHG4, AC027682.1, OR5BK1P, AC055876.1, IFITM4P, PRB2, AHCYP8, RP11-100G15.10, XXBAC-BPG181B23.6, OR6E1P, TSSK1B, AC007389.1, RP1-73A14.1, CRYBB2P1, RP11-788A1.1, KNOP1P5,
VN1R4, KHDRBS2, GRIFIN, C11orf97, RP11-368M16.7, LA16C-60H5.7, RP11-672F9.1, SAPCD2P3, MBL3P, GJB4, IGHG2, ASCL5, TRPC5OS, TP53TG3D, PIK3R6, ST3GAL1P1, CD48, ZNF705A, OR5BT1P, RNASE2, RP3-465N24.5, AC213203.1, RP4-809F18.1, CCDC179, RP11-369J21.13,
RP11-496I2.5, RNASE3, CTD-2285G11.1, TP53TG3, RP11-69H7.2, AC005041.11, SNAPC5P1, CEACAM20, RP11-392E22.5, GPR79P, SCAMP1, SYT14P1, DEFB109B, RP11-249L12.1, IGKJ2, MMP12, ACSM4, IGLC1, ALPI, AC018755.18, OR4A44P, ABCB1, CLDN34, ENPP7P3, ARHGAP9,
OR2C3, GLUD1P6, RP11-343C2.9, PRDM9, VENTXP7, RP11-32B5.2, DMBT1, SPINK7, RP1-172N19.1, CD177P1, RP11-486O13.5, AC093724.2, CCND2P1, CRNN, PVALEF, RP11-100G15.12, AC130709.1, AL590763.16, RP11-216N14.7, RP11-131M6.1, AL008723.1, ADAM6, MEIS3, RP11-402P6.9, GS1-600G8.4,
DEFB109A, RP11-1223D19.2, RP11-662B19.1, ANKRD13D, BDNF, CSPG4P11, OR5AH1P, BMS1P7, GS1-259H13.13, ACSM5P1, LY6D, LILRA3, KRT6C, FAM187B2P, RP11-175I6.1, KRT13, IGKJ1, CFB, RP11-303G3.6, REG3A, RP11-495P10.10, AC023908.1, RP11-605P22.1, SNX18P26, SEC16B,
GUCY2C, OR1D3P, RP11-106M3.2, AC068279.3, KRT4, RP11-23J9.6, OPRD1, RP11-402G3.5, AP005242.1, RP11-402G3.3, HARS1, RP11-206L10.8, AL589743.1, RP11-513O17.1, MRPL42P4, TMEM139, ANTXRLP1, AC098826.5, RPL23AP1, RP11-402P6.13, RP11-84A14.6, GOLGA8M, SHB, RP11-301M17.1, RP11-955H22.2,
FAM90A12, FAM90A1, AC138028.1, RIC8B, DAZAP2, FAM91A3P, ZNF143, PRSS2, FER1L6, RP11-141C7.5, CDX1, FMN2, ADAM20P1, DEFB131A, SOCS1, PRSS51, RP11-403P17.5, LINC02881, SLC25A24P1, R3HDM2P1, ANKRD62P1, RP11-403F21.4, TRGV1, RP11-638L3.4, DPYS,
PDZK1P1, RFPL1, INHCAP, SLC6A21P, FNBP4, LYPD8, NBEAP3, ZP3RP, DEFB109D, RP11-690I21.3, RP11-763B22.3, CDR1, UOX, DUXAP9, RP11-481L19.3, AC010642.2, AC004381.8, ACSM5, SCB-64M4.1, AL365273.1, HLA-L, RNF186, SFTA2, MAL2, AC073333.1,
FERD3L, GPR61, ADAM32, FMO2, R3HDM2, VPS11, HSFY2, YTHDF3, FAM238A, RP11-903H12.5, RP11-73B2.6, ARHGAP4, TMIGD2, PFN1P4, ZER1, PFN1P3, RP11-701H24.9, RP11-123K3.4, C14orf180, CAPN3, RBM43P1, RP11-15B24.3, SNX18P3, NEURL4, SDAD1P4,
RP11-218C23.1, CH17-478G19.2, TRIM26BP, RP11-622O11.5, NEFL, HOXC12, BMS1P21, KIAA0040, KCNK4, XXBAC-BPG32J3.20, F11, IQGAP3, LCP2, CYP4A26P, MOXD2P, PARP4P3, FAM106A, RP11-50E11.2, AC000041.10, SPINK1, IFNWP19, GXYLT1P4, FCGR1A, SASH3, MGAM2,
SYT16, USP17L1, TNF, RP11-474N8.9, SDCBPP2, RNF216P1, FAM91A1, AC131097.4, GHRHR, RP11-157L3.9, TMEM270, BMS1P22, RP11-23J9.7, ENPP7P1, BMS1P3, CKAP2L, AC010547.9, ENPP7P4, CCDC180, BP-2171C21.2, RP3-403A15.1, RP11-58C22.1, CSPG4P10, HCG22, RP11-128B16.5

Transcription factor: ZBTB32 (zinc finger and BTB domain containing 32)
